resistance to vanadate (part 2 of 3)
Schizosaccharomyces pombe, PomBase single-locus phenotype annotations

An increased chemical resistance phenotype observed in the vegetative growth phase of the life cycle in which cells grow in the presence of a higher concentration of vanadate ions (VO4(3-)) than normal.

Identifier: FYPO:0000830
Synonyms: normal growth on sodium orthovanadate; resistance to orthovanadate; resistance to sodium orthovanadate; resistance to vanadate during vegetative growth; resistance to vanadate ions; resistance to vanadate(3-)
Parent terms: is a increased resistance to chemical during vegetative growth

Genes whose perturbation gives this phenotype, continued:
- SPOM_SPBC15C4.04C: SPBC15C4.04cdelta (deletion, cell growth assay) PMID:37787768
- vac8: vac8delta (deletion, cell growth assay) PMID:37787768
- vid27: vid27delta (deletion, cell growth assay) PMID:37787768
- nup60: nup60delta (deletion, cell growth assay) PMID:37787768
- SPOM_SPBC106.03: SPBC106.03delta (deletion, cell growth assay) PMID:37787768
- ecm14: ecm14delta (deletion, cell growth assay) PMID:37787768
- ctr1: ctr1delta (deletion, cell growth assay) PMID:37787768
- azr1: azr1delta (deletion, cell growth assay) PMID:37787768
- SPOM_SPCC126.11C: SPCC126.11cdelta (deletion, cell growth assay) PMID:37787768
- SPOM_SPBC2A9.13: SPBC2A9.13delta (deletion, cell growth assay) PMID:37787768
- atg101: atg101delta (deletion, cell growth assay) PMID:37787768
- mrpl1: mrpl1delta (deletion, cell viability assay) PMID:34984977
- rad25: rad25delta (deletion, cell growth assay) PMID:37787768
- vps26: vps26delta (deletion, cell growth assay) PMID:37787768
- hap2: hap2delta (deletion, cell growth assay) PMID:37787768
- rps1001 (40S ribosomal protein eS10): rps1001delta (deletion, cell growth assay) PMID:37787768
- SPOM_SPBC14F5.10C: SPBC14F5.10cdelta (deletion, cell growth assay) PMID:34984977; SPBC14F5.10cdelta (deletion, cell viability assay) PMID:34984977
- cig2: cig2delta (deletion, cell growth assay) PMID:37787768
- trm11: trm11delta (deletion, cell growth assay) PMID:37787768
- mok13: mok13delta (deletion, cell growth assay) PMID:37787768
- rga1: rga1delta (deletion, cell growth assay) PMID:37787768
- ape4: ape4delta (deletion, cell growth assay) PMID:37787768
- rbd1: rbd1delta (deletion, cell growth assay) PMID:37787768
- ubi5: ubi5delta (deletion, cell growth assay) PMID:37787768
- SPOM_SPAC4G8.04: SPAC4G8.04delta (deletion, cell growth assay) PMID:37787768
- mfc1: mfc1delta (deletion, cell growth assay) PMID:37787768
- SPOM_SPCC794.04C: SPCC794.04cdelta (deletion, cell growth assay) PMID:37787768
- csn1: csn1delta (deletion, cell growth assay) PMID:37787768
- pmc1: pmc1delta (deletion, cell growth assay) PMID:37787768
- aah3: aah3delta (deletion, cell growth assay) PMID:37787768
- meu10: meu10delta (deletion, cell growth assay) PMID:37787768
- ssp2: ssp2delta (deletion, cell growth assay) PMID:37787768
- acp1: acp1delta (deletion, cell growth assay) PMID:37787768
- srp1: srp1delta (deletion, cell growth assay) PMID:37787768
- nhm1: nhm1delta (deletion, cell growth assay) PMID:37787768
- rga5: rga5delta (deletion, cell growth assay) PMID:37787768
- mnh1: mnh1delta (deletion, cell growth assay) PMID:37787768
- SPOM_SPCC5E4.10C: saf6delta (deletion, cell growth assay) PMID:37787768
- mug106: mug106delta (deletion, cell growth assay) PMID:37787768
- cyp8: cyp8delta (deletion, cell growth assay) PMID:37787768
- sla1: sla1delta (deletion, cell growth assay) PMID:37787768
- dnf2: dnf2delta (deletion, cell growth assay) PMID:37787768
- hsp3104 (ThiJ domain protein, glyoxylase III): hsp3104delta (deletion, cell growth assay) PMID:37787768
- atg1: atg1delta (deletion, cell growth assay) PMID:37787768
- phb1: phb1delta (deletion, cell growth assay) PMID:37787768
- fhl1: fhl1delta (deletion, cell growth assay) PMID:37787768
- dre4: dre4delta (deletion, cell growth assay) PMID:37787768
- sds21: sds21delta (deletion, cell growth assay) PMID:37787768
- scd2: scd2delta (deletion, cell growth assay) PMID:37787768
- elp2: elp2delta (deletion, cell growth assay) PMID:37787768
- gih35: gih35delta (deletion, cell growth assay) PMID:37787768
- ank1: ank1delta (deletion, cell growth assay) PMID:37787768
- pxd1: pxd1delta (deletion, cell growth assay) PMID:37787768
- dbl8: dbl8delta (deletion, cell growth assay) PMID:37787768
- hhy1: hhy1delta (deletion, cell growth assay) PMID:37787768
- aha1: aha1delta (deletion, cell growth assay) PMID:37787768
- iec1: iec1delta (deletion, cell growth assay) PMID:37787768
- isp4: isp4delta (deletion, cell growth assay) PMID:37787768
- ubi4: ubi4delta (deletion, cell growth assay) PMID:37787768
- rpb9: rpb9delta (deletion, cell growth assay) PMID:37787768
- SPOM_SPAC29B12.11C: SPAC29B12.11cdelta (deletion, cell growth assay) PMID:37787768
- spo12: spo12delta (deletion, cell growth assay) PMID:37787768
- rbd4: rbd4delta (deletion, cell growth assay) PMID:37787768
- pof9: pof9delta (deletion, cell growth assay) PMID:37787768
- hut1: hut1delta (deletion, cell growth assay) PMID:37787768
- gor1: gor1delta (deletion, cell growth assay) PMID:37787768
- SPOM_SPAC22A12.14C: SPAC22A12.14cdelta (deletion, cell growth assay) PMID:37787768
- dbr1: dbr1delta (deletion, cell growth assay) PMID:37787768
- SPOM_SPCC613.02: SPCC613.02delta (deletion, cell growth assay) PMID:37787768
- rpl35A02: rpl35A02delta (deletion, cell growth assay) PMID:37787768
- pub3: pub3delta (deletion, cell growth assay) PMID:37787768
- mex67: mex67delta (deletion, cell growth assay) PMID:37787768
- svf1: svf1delta (deletion, cell growth assay) PMID:37787768
- mil1: mil1delta (deletion, cell growth assay) PMID:37787768
- mug14 (adducin, involved in actin cytoskeleton organization): mug14delta (deletion, cell growth assay) PMID:37787768
- SPOM_SPAC6F6.13C: SPAC6F6.13cdelta (deletion, cell growth assay) PMID:37787768
- hhp2: hhp2delta (deletion, cell growth assay) PMID:37787768
- guf1: guf1delta (deletion, cell growth assay) PMID:37787768
- ftp105: hid1delta (deletion, cell growth assay) PMID:37787768
- mph1: mph1delta (deletion, cell growth assay) PMID:37787768
- rok1: rok1delta (deletion, cell growth assay) PMID:37787768
- oaa1: oaa1delta (deletion, cell growth assay) PMID:37787768
- rpl1002: rpl1002delta (deletion, cell growth assay) PMID:37787768
- cyt1: cyt1delta (deletion, cell growth assay) PMID:37787768
- pka1 (cAMP-dependent protein kinase catalytic subunit Pka1): pka1delta (deletion, cell viability assay) PMID:34984977
- SPOM_SPCC1919.04: SPCC1919.04delta (deletion, cell growth assay) PMID:37787768
- SPOM_SPBC1348.07: SPBC1348.07delta (deletion, cell growth assay) PMID:37787768
- izh3: izh3delta (deletion, cell growth assay) PMID:37787768
- SPOM_SPCC1450.12: SPCC1450.12delta (deletion, cell growth assay) PMID:37787768
- SPOM_SPAC1002.20: SPAC1002.20delta (deletion, cell growth assay) PMID:37787768
- SPOM_SPBC17A3.05C: SPBC17A3.05cdelta (deletion, cell growth assay) PMID:37787768
- SPOM_SPBC1198.03C (uncharacterized protein): SPBC1198.03cdelta (deletion, cell growth assay) PMID:37787768
- SPOM_SPAC3F10.16C: SPAC3F10.16cdelta (deletion, cell growth assay) PMID:37787768
- clp1: clp1delta (deletion, cell growth assay) PMID:37787768
- spo9: spo9delta (deletion, cell growth assay) PMID:37787768
- coa4: coa4delta (deletion, cell growth assay) PMID:37787768
- uba2: uba2delta (deletion, cell growth assay) PMID:37787768
- fma1 (methionine aminopeptidase Fma1): fma1delta (deletion, cell growth assay) PMID:37787768
- SPOM_SPBC32F12.12C: SPBC32F12.12cdelta (deletion, cell growth assay) PMID:37787768
- sde2 (splicing regulator Sde2): sde2delta (deletion, cell growth assay) PMID:37787768
- SPOM_SPCC70.10: SPCC70.10delta (deletion, cell growth assay) PMID:37787768
- SPOM_SPCC191.01: SPCC191.01delta (deletion, cell growth assay) PMID:37787768
- rga10: rga10delta (deletion, cell growth assay) PMID:37787768
- xks1: xks1delta (deletion, cell growth assay) PMID:37787768
- SPOM_SPBC1709.16C: SPBC1709.16cdelta (deletion, cell growth assay) PMID:37787768
- cmr2: cmr2delta (deletion, cell growth assay) PMID:34984977; cmr2delta (deletion, cell viability assay) PMID:34984977; cmr2delta (deletion, cell growth assay) PMID:37787768
- mrh5: mrh5delta (deletion, cell growth assay) PMID:37787768
- rga4: rga4delta (deletion, cell growth assay) PMID:37787768
- hhf3: hhf3delta (deletion, cell growth assay) PMID:37787768
- rhn1: rhn1delta (deletion, cell growth assay) PMID:37787768
- atp23: atp23delta (deletion, cell growth assay) PMID:37787768
- tcg1: tcg1delta (deletion, cell growth assay) PMID:37787768
- ain1: ain1delta (deletion, cell growth assay) PMID:37787768
- SPOM_SPAC26H5.09C: SPAC26H5.09cdelta (deletion, cell growth assay) PMID:37787768
- SPOM_SPAC1805.10: ccz1delta (deletion, cell growth assay) PMID:37787768
- hel2: rqt1delta (deletion, cell growth assay) PMID:37787768
- SPOM_SPAC31G5.21: SPAC31G5.21delta (deletion, cell growth assay) PMID:37787768
- nab2: nab2delta (deletion, cell growth assay) PMID:37787768
- ofd1: ofd1delta (deletion, cell growth assay) PMID:37787768
- SPOM_SPBPB21E7.09: SPBPB21E7.09delta (deletion, cell growth assay) PMID:37787768
- lcf1 (long-chain-fatty-acid-CoA ligase Lcf1): lcf1delta (deletion, cell viability assay) PMID:34984977
- mam4: mam4delta (deletion, cell growth assay) PMID:37787768
- ppk16: ppk16delta (deletion, cell viability assay) PMID:34984977
- tim18: sdh4delta (deletion, cell growth assay) PMID:37787768
- SPOM_SPBC28F2.05C: SPBC28F2.05cdelta (deletion, cell growth assay) PMID:37787768
- vps38: vps38delta (deletion, cell growth assay) PMID:37787768
- SPOM_SPBC1105.01: SPBC1105.01delta (deletion, cell growth assay) PMID:37787768
- SPOM_SPAC4G8.08 (mitochondrial iron ion transporter): mrs4delta (deletion, cell growth assay) PMID:37787768
- elp6: elp6delta (deletion, cell viability assay) PMID:34984977
- fpb26: fbp26delta (deletion, cell growth assay) PMID:37787768
- ppk18: ppk18delta (deletion, cell growth assay) PMID:37787768
- SPOM_SPAC227.17C: rea1delta (deletion, cell viability assay) PMID:34984977
- hip4: hip4delta (deletion, cell growth assay) PMID:37787768
- the4: the4delta (deletion, cell growth assay) PMID:37787768
- pvg1: pvg1delta (deletion, cell growth assay) PMID:37787768
- SPOM_SPBC146.02: SPBC146.02delta (deletion, cell growth assay) PMID:37787768
- SPOM_SPAC23C4.09C: SPAC23C4.09cdelta (deletion, cell growth assay) PMID:37787768
- SPOM_SPAC19G12.09: SPAC19G12.09delta (deletion, cell growth assay) PMID:37787768
- ssr3: ssr3delta (deletion, cell growth assay) PMID:37787768
- spt6: spt6delta (deletion, cell growth assay) PMID:37787768
- iss9: iss9delta (deletion, cell growth assay) PMID:37787768
- rad2: rad2delta (deletion, cell growth assay) PMID:37787768
- psg1: psg1delta (deletion, cell growth assay) PMID:37787768
- rmt3: rmt3delta (deletion, cell growth assay) PMID:37787768
- kap114: kap114delta (deletion, cell growth assay) PMID:37787768
- SPOM_SPAC212.02: SPAC212.02delta (deletion, cell growth assay) PMID:37787768
- nse5: nse5delta (deletion, cell growth assay) PMID:37787768
- gsa1: gsa1delta (deletion, cell growth assay) PMID:37787768
- rpl3802: rpl3802delta (deletion, cell growth assay) PMID:37787768
- duf89: duf89delta (deletion, cell growth assay) PMID:37787768
- ist1: ist1delta (deletion, cell growth assay) PMID:37787768
- gti1: gti1delta (deletion, cell growth assay) PMID:37787768
- saw1: saw1delta (deletion, cell growth assay) PMID:37787768
- mrpl39: mrpl39delta (deletion, cell growth assay) PMID:34984977; mrpl39delta (deletion, cell growth assay) PMID:37787768
- SPOM_SPAC922.06: SPAC922.06delta (deletion, cell growth assay) PMID:37787768
- SPOM_SPBC1778.03C: SPBC1778.03cdelta (deletion, cell growth assay) PMID:37787768
- SPOM_SPAC5H10.07: SPAC5H10.07delta (deletion, cell growth assay) PMID:37787768
- SPOM_SPAC15A10.07: SPAC15A10.07delta (deletion, cell growth assay) PMID:37787768
- iwr1: iwr1delta (deletion, cell growth assay) PMID:37787768
- osh42: osh42delta (deletion, cell growth assay) PMID:37787768
- atp4: atp4delta (deletion, cell growth assay) PMID:37787768
- atp19: atp19delta (deletion, cell growth assay) PMID:37787768
- imt3: imt3delta (deletion, cell growth assay) PMID:37787768
- SPOM_SPBC428.12C: SPBC428.12cdelta (deletion, cell growth assay) PMID:37787768
- rps1902: rps1902delta (deletion, cell growth assay) PMID:37787768
- lsg1: lsg1delta (deletion, cell growth assay) PMID:37787768
- ubc14: ubc14delta (deletion, cell growth assay) PMID:37787768
- SPOM_SPAC869.03C: SPAC869.03cdelta (deletion, cell growth assay) PMID:37787768
- moc3: moc3delta (deletion, cell viability assay) PMID:34984977
- sre2: sre2delta (deletion, cell growth assay) PMID:37787768
- oxa101: oxa101delta (deletion, cell growth assay) PMID:37787768
- sdh6: sdh6delta (deletion, cell growth assay) PMID:37787768
- dri1: dri1delta (deletion, cell viability assay) PMID:34984977; dri1delta (deletion, cell growth assay) PMID:37787768
- erm1: erm1delta (deletion, cell viability assay) PMID:34984977
- SPOM_SPAC513.02: SPAC513.02delta (deletion, cell growth assay) PMID:37787768
- SPOM_SPCC576.17C: SPCC576.17cdelta (deletion, cell growth assay) PMID:37787768
- aps1: aps1delta (deletion, cell growth assay) PMID:37787768
- rps1101: rps1101delta (deletion, cell growth assay) PMID:37787768
- utp16: utp16delta (deletion, cell growth assay) PMID:37787768
- nce103: nce103delta (deletion, cell growth assay) PMID:37787768
- SPOM_SPAC20G8.02: SPAC20G8.02delta (deletion, cell growth assay) PMID:37787768
- rei1: rei1delta (deletion, cell growth assay) PMID:37787768
- SPOM_SPAC56E4.07: SPAC56E4.07delta (deletion, cell growth assay) PMID:37787768
- fur4: fur4delta (deletion, cell growth assay) PMID:37787768
- SPOM_SPAC212.01C: SPAC212.01cdelta (deletion, cell growth assay) PMID:37787768
- tal1: tal1delta (deletion, cell growth assay) PMID:37787768
- SPOM_SPAP27G11.12: hid3delta (deletion, cell growth assay) PMID:34984977
- coa1: coa1delta (deletion, cell growth assay) PMID:37787768
- trx1: trx1delta (deletion, cell growth assay) PMID:37787768
- SPOM_SPAC26A3.11: SPAC26A3.11delta (deletion, cell growth assay) PMID:37787768
- pth2: pth2delta (deletion, cell growth assay) PMID:37787768
- SPOM_SPCP20C8.01C: SPCP20C8.01cdelta (deletion, cell growth assay) PMID:37787768
- grt1: grt1delta (deletion, cell growth assay) PMID:37787768
- mpd1: mpd1delta (deletion, cell growth assay) PMID:37787768
- rdl2: rdl2delta (deletion, cell growth assay) PMID:34984977; rdl2delta (deletion, cell growth assay) PMID:37787768
- SPOM_SPAC6B12.04C: SPAC6B12.04cdelta (deletion, cell growth assay) PMID:37787768
- SPOM_SPCC594.02C: SPCC594.02cdelta (deletion, cell growth assay) PMID:37787768
- SPOM_SPAC869.09: SPAC869.09delta (deletion, cell growth assay) PMID:37787768
- pac2: pac2delta (deletion, cell growth assay) PMID:37787768
- xdj1 (DNAJ protein Xdj1): xdj1delta (deletion, cell growth assay) PMID:37787768
- SPOM_SPAC22A12.17C: SPAC22A12.17cdelta (deletion, cell growth assay) PMID:37787768
- yip5 (Rab GTPase-binding protein): yip5delta (deletion, cell growth assay) PMID:37787768
- hrd1: hrd1delta (deletion, cell growth assay) PMID:37787768
- SPOM_SPCC1442.11C: SPCC1442.11cdelta (deletion, cell growth assay) PMID:37787768
- red1: red1delta (deletion, cell growth assay) PMID:37787768
- rga3: rga3delta (deletion, cell growth assay) PMID:37787768
- tlg2: tlg2delta (deletion, cell growth assay) PMID:37787768
- ysp2: ysp2delta (deletion, cell growth assay) PMID:37787768
- syt22: syt22delta (deletion, cell growth assay) PMID:37787768
- atg44: atg44delta (deletion, cell growth assay) PMID:37787768
- SPOM_SPBC359.01: SPBC359.01delta (deletion, cell growth assay) PMID:37787768
- SPOM_SPCC550.08: SPCC550.08delta (deletion, cell growth assay) PMID:37787768
- lsb4: lsb4delta (deletion, cell growth assay) PMID:37787768
- aut12: mon1delta (deletion, cell viability assay) PMID:34984977
- SPOM_SPCC622.01C (uncharacterized protein): SPCC622.01cdelta (deletion, cell growth assay) PMID:37787768
- SPOM_SPAC30D11.14C: SPAC30D11.14cdelta (deletion, cell growth assay) PMID:37787768
- mbx2: mbx2delta (deletion, cell growth assay) PMID:37787768
- cti6: cti6delta (deletion, cell growth assay) PMID:37787768
- clr3: clr3delta (deletion, cell growth assay) PMID:37787768
- hac1: hac1delta (deletion, cell growth assay) PMID:37787768
- SPOM_SPAC23H3.04: SPAC23H3.04delta (deletion, cell growth assay) PMID:37787768
- utp20: utp20delta (deletion, cell growth assay) PMID:37787768
- rps1801: rps1801delta (deletion, cell growth assay) PMID:37787768
- SPOM_SPAC9.06C: mta3delta (deletion, cell growth assay) PMID:37787768
- gsf2 (protein Gsf2): gsf2delta (deletion, cell growth assay) PMID:37787768
- mrpl44 (mitochondrial 54S ribosomal protein mL53): mrpl44delta (deletion, cell growth assay) PMID:37787768
- mss1: mss1delta (deletion, cell growth assay) PMID:37787768
- mam301: mam301delta (deletion, cell growth assay) PMID:37787768
- SPOM_SPCC794.06: SPCC794.06delta (deletion, cell growth assay) PMID:37787768
- mak2: mak2delta (deletion, cell growth assay) PMID:37787768
- rps403 (40S ribosomal protein eS4): rps403delta (deletion, cell growth assay) PMID:37787768
- phb2 (prohibitin Phb2): phb2delta (deletion, cell growth assay) PMID:37787768
- SPOM_SPCC613.03: ssp120delta (deletion, cell growth assay) PMID:34984977
- SPOM_SPBC19G7.18C: mrx17delta (deletion, cell growth assay) PMID:37787768
- cti1: cti1delta (deletion, cell growth assay) PMID:37787768
- abp2: abp2delta (deletion, cell growth assay) PMID:37787768
- SPOM_SPAC23G3.05C: rax1delta (deletion, cell viability assay) PMID:34984977
- SPOM_SPAPB1A10.07C (sphingolipid biosynthesis protein): SPAPB1A10.07cdelta (deletion, cell growth assay) PMID:37787768
- wdr44: wdr44delta (deletion, cell growth assay) PMID:37787768
- cyc3: cyc3delta (deletion, cell growth assay) PMID:37787768
- cbp3: cbp3delta (deletion, cell growth assay) PMID:37787768
- eta2: eta2delta (deletion, cell growth assay) PMID:37787768
- SPOM_SPAC1952.06C: SPAC1952.06cdelta (deletion, cell growth assay) PMID:37787768
- ted1: ted1delta (deletion, cell growth assay) PMID:37787768
- pkl1: pkl1delta (deletion, cell growth assay) PMID:37787768
- spn5: spn5delta (deletion, cell growth assay) PMID:37787768
- mug62 (acetyl-CoA biosynthesis protein): mug62delta (deletion, cell growth assay) PMID:34984977; mug62delta (deletion, cell growth assay) PMID:37787768
- pdi3: pdi3delta (deletion, cell growth assay) PMID:37787768
- SPOM_SPBC3B8.08: SPBC3B8.08delta (deletion, cell growth assay) PMID:37787768
- mug30: mug30delta (deletion, cell growth assay) PMID:34984977
- SPOM_SPAC4C5.03: SPAC4C5.03delta (deletion, cell growth assay) PMID:37787768
- nic1: nic1delta (deletion, cell growth assay) PMID:37787768
- dip1: dip1delta (deletion, cell growth assay) PMID:37787768
- ure2 (nickel-dependent urease Ure2): ure2delta (deletion, cell growth assay) PMID:37787768
- dcw1: dcw1delta (deletion, cell growth assay) PMID:37787768
- SPOM_SPCC1672.11C: SPCC1672.11cdelta (deletion, cell growth assay) PMID:37787768
- meu7: meu7delta (deletion, cell growth assay) PMID:37787768
- mae1: mae1delta (deletion, cell growth assay) PMID:37787768
- zrg17: zrg17delta (deletion, cell growth assay) PMID:37787768
- SPOM_SPAC869.01: SPAC869.01delta (deletion, cell growth assay) PMID:37787768
- rcf2: rcf2delta (deletion, cell growth assay) PMID:37787768
- sce3: sce3delta (deletion, cell growth assay) PMID:34984977
- mef2: gfm2delta (deletion, cell growth assay) PMID:34984977; gfm2delta (deletion, cell growth assay) PMID:37787768
- ucp6: ucp6delta (deletion, cell growth assay) PMID:37787768
- rlp1: rlp1delta (deletion, cell growth assay) PMID:37787768
- swd3: swd3delta (deletion, cell growth assay) PMID:37787768
- saf1: saf1delta (deletion, cell growth assay) PMID:37787768
- ymc1: ymc1delta (deletion, cell growth assay) PMID:37787768
- SPOM_SPCC1259.08: SPCC1259.08delta (deletion, cell growth assay) PMID:37787768
- uve1: uve1delta (deletion, cell growth assay) PMID:37787768
- bot1: bot1delta (deletion, cell viability assay) PMID:34984977
- slm9: slm9delta (deletion, cell growth assay) PMID:37787768
- sxa1 (aspartic protease Sxa1): sxa1delta (deletion, cell growth assay) PMID:37787768
- stc1: stc1delta (deletion, cell growth assay) PMID:37787768
- atg2: atg2delta (deletion, cell growth assay) PMID:34984977; atg2delta (deletion, cell growth assay) PMID:37787768
- his7: his7delta (deletion, cell growth assay) PMID:37787768
- erg32: erg32delta (deletion, cell growth assay) PMID:37787768
- SPOM_SPAC3H1.08C: SPAC3H1.08cdelta (deletion, cell growth assay) PMID:37787768
- pfl4: pfl4delta (deletion, cell growth assay) PMID:37787768
- apc14: apc14delta (deletion, cell growth assay) PMID:37787768
- cnt5: cnt5delta (deletion, cell growth assay) PMID:37787768
- gto2: gto2delta (deletion, cell growth assay) PMID:37787768
- lys3: lys3delta (deletion, cell growth assay) PMID:37787768
- SPOM_SPAC922.04: SPAC922.04delta (deletion, cell growth assay) PMID:37787768
- SPOM_SPBC337.11: SPBC337.11delta (deletion, cell growth assay) PMID:37787768
- abc3 (multi drug resistance-associated protein abc3): abc3delta (deletion, cell growth assay) PMID:37787768
- spc34: spc34delta (deletion, cell growth assay) PMID:37787768
- pcm2: pcm2delta (deletion, cell growth assay) PMID:37787768
- rpn1302 (19S proteasome regulatory subunit rpn1302): rpn1302delta (deletion, cell growth assay) PMID:37787768
- ucp12: ucp12delta (deletion, cell growth assay) PMID:37787768
- otg1: otg1delta (deletion, cell growth assay) PMID:37787768
- rps101: rps101delta (deletion, cell growth assay) PMID:37787768
- atg17: atg17delta (deletion, cell growth assay) PMID:37787768
- pgp1: pgp1delta (deletion, cell growth assay) PMID:37787768
- SPOM_SPAPB18E9.04C: SPAPB18E9.04cdelta (deletion, cell growth assay) PMID:37787768
- rec27: rec27delta (deletion, cell growth assay) PMID:37787768
- SPOM_SPAC6G10.10C: SPAC6G10.10cdelta (deletion, cell growth assay) PMID:37787768
- SPOM_SPBC18E5.10: SPBC18E5.10delta (deletion, cell growth assay) PMID:37787768
- SPOM_SPBC1A4.04: SPBC1A4.04delta (deletion, cell growth assay) PMID:37787768
- rpp203: rpp203delta (deletion, cell growth assay) PMID:37787768
- pin1: pin1delta (deletion, cell growth assay) PMID:37787768
- sac12: sac12delta (deletion, cell growth assay) PMID:37787768
- msy1: msy1delta (deletion, cell growth assay) PMID:37787768
- cmc2: cmc1delta (deletion, cell growth assay) PMID:37787768
- cyc2: cyc2delta (deletion, cell growth assay) PMID:37787768
- yak3: yak3delta (deletion, cell growth assay) PMID:37787768
- naa50: naa50delta (deletion, cell growth assay) PMID:37787768
- rps802: rps802delta (deletion, cell growth assay) PMID:37787768
- pus1: pus1delta (deletion, cell growth assay) PMID:37787768
- cdb4 (peptidase family curved DNA-binding protein Cdb4): cdb4delta (deletion, cell growth assay) PMID:37787768
- hrp3: hrp3delta (deletion, cell growth assay) PMID:37787768
- fra3: fra3delta (deletion, cell growth assay) PMID:37787768
- mep33: mep33delta (deletion, cell growth assay) PMID:37787768
- cip2: cip2delta (deletion, cell growth assay) PMID:37787768
- tif308: tif308delta (deletion, cell viability assay) PMID:34984977
- SPOM_SPAC3C7.13C: SPAC3C7.13cdelta (deletion, cell growth assay) PMID:37787768
- cdd1: cdd1delta (deletion, cell growth assay) PMID:37787768
- tsc2: tsc2delta (deletion, cell growth assay) PMID:37787768
- fma2 (methionine aminopeptidase Fma2): fma2delta (deletion, cell growth assay) PMID:37787768
- pyp2: pyp2delta (deletion, cell growth assay) PMID:37787768
- sck2: sck2delta (deletion, cell growth assay) PMID:34984977
- ppk11 (PAK-like kinase Ppk11): ppk11delta (deletion, cell growth assay) PMID:37787768
- sea4: sea4delta (deletion, cell growth assay) PMID:37787768
- sin1: sin1delta (deletion, cell growth assay) PMID:37787768
- dsc2: dsc2delta (deletion, cell growth assay) PMID:37787768
- mrt4: mrt4delta (deletion, cell growth assay) PMID:37787768
- pms1: pms1delta (deletion, cell growth assay) PMID:37787768
- fap1: fap1delta (deletion, cell growth assay) PMID:37787768
- gdh2: gdh2delta (deletion, cell growth assay) PMID:37787768
- mug137: mug137delta (deletion, cell growth assay) PMID:37787768
- cox18: cox18delta (deletion, cell growth assay) PMID:37787768
- gor2: gor2delta (deletion, cell growth assay) PMID:37787768
- puf5: puf5delta (deletion, cell growth assay) PMID:37787768
- etf2: etf2delta (deletion, cell growth assay) PMID:37787768
- apl6: apl6delta (deletion, cell growth assay) PMID:37787768
- cox12: cox12delta (deletion, cell growth assay) PMID:37787768
- mso1: mso1delta (deletion, cell growth assay) PMID:37787768
- eng1: eng1delta (deletion, cell growth assay) PMID:37787768
- SPOM_SPAC2H10.01: SPAC2H10.01delta (deletion, cell growth assay) PMID:37787768
